# vacuolar transport: delayed

Organism: Saccharomyces cerevisiae S288C
Source: Saccharomyces Genome Database phenotype annotations

Transport of proteins into the vacuole.

Genes whose perturbation gives this phenotype (2):
- COG4 (Golgi transport complex subunit COG4): repressible, classical genetics PMID:11733049
- SAC1 (phosphatidylinositol-3-phosphatase SAC1): null, classical genetics, ER to golgi transport is slow relative to wild type PMID:8522598; null, classical genetics, ER to golgi transport (ER exit of p1 CPY) delayed relative to wild type PMID:17392273
